Organism: Mus musculus
Source: Enrichr library CellMarker 2024
Set type: marker genes of a cell type
Resource: http://bio-bigdata.hrbmu.edu.cn/CellMarker/

Genes (14):
Apoe C1qa C1qb Ccnb2 Cd68 Clec4f Csf1r Ctss Ifitm2 Lgals3 Sdc3 Stmn1 Top2a Ube2c

Gene set: Macrophage Liver Mouse
